GO term: basophil activation involved in immune response
Species: Bos taurus
Database: Gene Ontology annotations
Description: A change in morphology and behavior of a basophil resulting from exposure to a cytokine, chemokine, soluble factor, or to (at least in mammals) an antigen which the basophil has specifically bound via IgE bound to Fc-epsilonRI receptors, leading to the initiation or perpetuation of an immune response.
Identifier: GO:0002276
Parent terms: is a leukocyte activation involved in immune response; is a basophil activation; part of myeloid cell activation involved in immune response
Aspect: biological process
Evidence codes: IEA electronic annotation; ISS sequence or structural similarity

Genes annotated directly (1):
- ENPP3 (ectonucleotide pyrophosphatase/phosphodiesterase 3): involved in, ISS; IEA
